SW1990 PANCREAS TenPx22
Homo sapiens, Enrichr library CCLE Proteomics 2020

Set type: proteins with high abundance in a cell line or tissue by mass spectrometry
Resource: https://portals.broadinstitute.org/ccle

Genes (380):
ABCA3, ABCA7, ABCF1, ABCG1, ABI3, ABL2, ACACB, ACTN4, ACTR1B, ADAM28, AFAP1, AGFG2, AGPAT1, AHNAK2, AKAP10, ALDH1L1, ALG5, ALG8, ALG9, ALS2CL, ANK1, ANO6, AP1G2, AP1M1, AP3B2,
AP3D1, AP5M1, APOBEC3D, APOL3, ARAP3, ARFRP1, ARHGAP28, ARHGAP30, ARL5B, ARL6IP4, ARNT, ASPNAT, ATF6B, ATL1, ATP6V1C2, BCL2L14, BCR, BMPR2, BNIP2, BOC, BRF2, BTAF1, C6orf141, C6orf47, CA3,
CALB1, CAV1, CDC16, CDH5, CDT1, CDYL2, CFB, CGRRF1, CHKA, CHST2, CHST6, CIP2A, CLDN1, CLEC2B, CLIC1, CLTC, CMPK2, COL6A1, COL6A2, COMMD2, COPS2, COTL1, COX11, COX16, CREB3L1,
CRLF1, CSNK1G2, CUL4A, CUL9, CYBRD1, CYFIP2, CYP4X1, DDX60, DET1, DHRS9, DHRSX, DNAJC3, DNASE1L1, DNMT1, DOCK4, DOCK5, DOCK9, DUOX1, EEF1AKMT2, EFR3A, EHD2, EHD3, EIF2AK2, EIF2S3, EIF3C,
ELMO2, EML1, ENG, EPSTI1, ERG, ETV3, EXOC7, EZR, FAM171B, FAT4, FBXL12, FIG4, FKBP8, FLII, FMO3, FUT8, FZD2, GBP1, GBP4, GFPT2, GNA15, GNG4, GNL1, GPAT3, GPR161,
GYS1, H2AC18, H2AC4, H3-3A, HDAC10, HDAC7, HELZ2, HLA-C, HLA-DRB3, HLA-DRB4, HMGA1, HRAS, ID1, IFIH1, IFIT1, IFIT3, IFIT5, IFITM3, IFT27, IGFBP6, IL1A, IPO5, IQSEC2, IRF2BP2, ISG15,
ITCH, ITGB1, ITGBL1, KCTD14, KDM5D, KIAA1614, KIF5B, KIF7, KLHDC10, KLHL15, LAMTOR1, LARGE1, LASP1, LGALS1, LGALS9, LGALS9C, LMO2, LPAR1, LPCAT2, LRCH4, LTN1, MACF1, MAP3K1, MARF1, MARK3,
MEAK7, MED7, MGAT2, MICOS10, MLX, MME, MON1B, MRPL51, MSANTD2, MUC16, MUC5AC, MX1, MX2, MYADM, MYL3, MYO18A, MYO18B, MYO1C, MYORG, NDEL1, NDUFB1, NET1, NF1, NGEF, NISCH,
NME7, NMI, NMT1, NMT2, NOXO1, NRM, OAS1, OAS2, OGFR, OXA1L, P2RY2, PACS2, PARP10, PARP14, PARVA, PCIF1, PCLO, PDE4A, PDLIM2, PDLIM7, PEX6, PFDN1, PFKP, PHF19, PIGM,
PIP4K2A, PITPNM1, PIWIL1, PKN1, PLCD1, PLK1, PNPLA6, PODXL, POGLUT1, POLRMT, POT1, PPM1F, PRDM8, PRR14, PRSS56, PSCA, PSMB10, PSMB4, PSME1, PSME2, PTOV1, PTP4A2, PTPN12, PTPRJ, PTTG1IP,
RAB33B, RAB6C, RAC1, RAC2, RALB, RANBP6, RECQL, RELCH, RFFL, RIGI, RINT1, RMND5B, RNF135, RNF150, RNF168, RNF213, RNF5, RPL26, RPL36AL, RPL8, RPN2, RPS23, RPS24, RPS25, RPS29,
RPS4X, RPS6, RRAGA, RSAD2, RTL8A, RTL8C, RWDD2B, S100A4, SACK1D, SAMD9, SAMHD1, SEC23A, SECTM1, SEPTIN11, SEPTIN7, SERINC3, SHISA2, SLC16A3, SLC20A1, SLC25A44, SLC35D1, SLC35H1, SLC44A4, SLFN11, SLIT2,
SLITRK4, SMG1, SMURF1, SMURF2, SNAP91, SND1, SORBS3, SPATA20, SPATS2, SPATS2L, SPON1, SPPL2B, SPRY2, SPTA1, SRGAP3, STARD13, STAT1, STK36, STS, SULF2, SUN2, SUSD2, SYNGR1, SYNJ1, TAF3,
TAP1, TAP2, TAPBP, TBC1D10B, TBC1D32, TBC1D8, TBCK, TCEA2, TCEAL9, TEP1, TGFA, TGFB1I1, TGM2, TGM5, THRA, TIMP3, TINAGL1, TMBIM6, TMEM184B, TNFAIP1, TNFRSF10A, TNFRSF21, TNFSF10, TOR4A, TPP2,
TRABD, TRAPPC10, TRMT11, TSLIG3A, TTPAL, TUBA1C, TUBB, TUSC3, TYR, UAP1, UBR3, UCKL1, UGT2B17, UNC13D, UPK3B, USP25, VAMP4, VAMP5, VARS1, VMP1, WASF3, ZBTB4, ZC2HC1A, ZC3H7B, ZFP90,
ZFYVE21, ZNF264, ZNF672, ZNFX1, ZYG11B
